Gene list: Transvestism
Species: Homo sapiens
Database: Harmonizome dataset DISEASES Text-mining Gene-Disease Association Evidence Scores 2025
Set type: disease
Association: gene-disease associations from automated text-mining of biomedical literature
Measurement: association by text-mining

Genes (15):
NR5A2 HRC OXT SCARA3 MAOA MAOB GNRH1 TRIM17 VIL1 PLOD1 ALMS1 CRHR2 CLEC9A TLR9 LRP8
